Organism: Mus musculus
Source: Alliance of Genome Resources disease annotations
Evidence codes: IEA electronic annotation

Associated genes (4):
- Atp13a2 (ATPase type 13A2): implicated via orthology, IEA based on YPK9 (Sce)
- Atp13a3 (ATPase type 13A3): implicated via orthology, IEA based on YPK9 (Sce)
- Atp13a4 (ATPase type 13A4): implicated via orthology, IEA based on YPK9 (Sce)
- Atp13a5 (ATPase type 13A5): implicated via orthology, IEA based on YPK9 (Sce)

Disease: juvenile-onset Parkinson's disease
An early-onset Parkinson's disease that is characterized by onset of motor symptoms prior to 21 years of age.
Identifier: DOID:0060893
Synonyms: juvenile-onset Parkinson disease
Parent terms: is a early-onset Parkinson's disease
